HS706T
Homo sapiens, Harmonizome dataset CCLE Cell Line Gene Expression Profiles

disease: giant cell sarcoma (Cell Line Ontology, CLO_0004066)

Set type: cell line
Association: gene-cell line associations by differential expression of gene across cell lines
Measurement: gene expression by microarray

High expression (202):
COL10A1, IBSP, MAP10, CDR1, ECM2, FLRT2, DNAJC9-AS1, ITGA11, PAPPA2, TENM2, GOPC, FAP, HAPLN1, RTL3, TRPC5, UPP2, PTTG1IP, PODNL1, IL22, IL36B, SPMAP2, LOC145783, IL21, CCN6, OOSP2,
MARCHF1, MYBPC3, C1QTNF9, TBX15, CHSY3, KRTAP4-11, ABI3BP, SSMEM1, TNFSF9, CREB3L1, COL1A1, ATP10A, TAS2R7, SEMA7A, CALHM5, LOC100507156, DCBLD1, SAMD15, COL11A1, OR5K1, LOC1720, RFPL1, NKX3-1, ODAPH, C5orf47,
LOC727944, LOC100506895, LUM, UNC5B, LGALS13, S100G, C5orf46, IGHV2-5, CNEP1R1, SULF1, IL26, YY2, MAP3K20, CDH8, SGCD, RANBP3L, ITGA5, KRTAP4-2, F9, LOC100505918, DOK1, COL1A2, TPST2, PTCHD4, CAMTA2,
CCDC60, NRG1, BMP1, OLFML2B, ADAMTS2, ZNF449, EXD1, ZC3H13, MOGAT2, MGAM, CCDC42, LUZP4, POSTN, CMKLR2, LOC145845, NXPH3, SDC2, HTR2A, FNDC1, FREY1, ANO10, LOC157273, EZHIP, KCNS1, SEL1L2,
BMP15, PGLYRP3, S100A7A, DPPA5, CIMAP1A, AMPH, PLXDC2, TCP11L1, GCNT1, BBS12, VSTM4, SPINK6, RSPO3, ABHD5, DIXDC1, LOC100505811, RIMS1, MYL1, CKAP2, CPQ, AVEN, LOC100507330, SLC9A3, TEK, SNX7,
RPTN, DRD5, HTRA3, NLRP5, LOC285423, RBM12B-AS1, DELEC1, SNAPC1, OTC, OR51B6, OPRM1, CASP12, SUGCT, NUDT6, ATP10D, RBMY3AP, FMR1NB, ZNF575, KIRREL3, CSNK1A1P1, NIPAL3, LINC00242, CHM, NPHP3, DIP2C,
CORIN, ACTA2, NEK7, RNF146, MPV17L, CFAP157, SUSD5, CDKN2B, CLIC4, TPH1, FBN1, ASB12, LOC645188, REG3G, ALDH1L2, MCF2L2, TDRG1, LOC100130700, LOC100505718, CFAP58, GRIN3A, DSE, LRP12, SCG5, DYSF,
WFDC6, WWP2, FAM24B, NDEL1, CIB4, EXT2, PLPP7, LOC100130452, AFM, COL6A3, FOXR1, RAB11FIP5, FRMD6, DNAH11, COL3A1, TMEM217, KRTAP4-8, PLBD2, AFG2A, DIPK1A, CARMN, TAGLN, NLRP10, NEUROD6, ZPBP,
LOC442028, FSCB

Low expression (191):
F10 PCDH11X LINC01555 TRAV8-1 GABRA2 SERPINA6 CCDC121 GREB1L DLX4 WFDC11 PGAM2 RHOXF1 LINC03040 LOC401052 CST8 YPEL4 CPA1 LTB4R2 PCBD1 NUP210L NRARP NSUN5P1 C1QB PRKY LAMC3
KIR2DL3 KRTAP1-3 SYNGR2 LINC00488 GSC2 NRL ANKRD53 UNG LOC727924 CTSG ARL16 PITPNM1 IL24 TEKT3 ZC3H3 CRYBB3 RBPJL SHF ABHD16B DES OLR1 CLVS1 ZNF335 MMP11 XAB2
BAAT ALOX15 LOC100132735 SLC25A22 REEP2 TMPRSS13 GJD4 C4BPB TBC1D21 IER2 GCGR SNORA72 SIGIRR SLCO5A1 BCR SOX8 LOC100131347 CCDC120 STH LOC100505870 B3GNT4 GGACT GPRC6A LACRT GOLGA7B
LINC00543 CDCA7 TMEM94 PXDNL WDR83 MRGBP PLD6 NAALAD2 IGF2BP1 GET4 TPSD1 OR2K2 CST11 FLJ41757 PPY PLEKHB1 IGLV9-49 SNHG20 EXOC6 JUP UBE2O ARRDC1-AS1 ZNF710 SPRY3 TOM1L1
CTSH MIDN LOC100507419 IL3 CYP4Z2P H2AC17 SLC50A1 RPRD1B CTRL ESRRA KCNA7 KANK3 SCT CC2D1A SLIRP NET1 ACYP1 ZKSCAN2 SMIM2-AS1 RANBP10 MRPL2 TMEM200B RNF114 HOXD12 MUC16
KLK11 STARD7 SNORD8 LOC400692 RIC3 CTXN1 LIMD2 TNFRSF13B PRKCD ESR2 TBC1D14 ACSM1 TLE6 RASGRF1 DUSP6 ZNF280C SCARB1 PILRA CRKL NOLC1 POLR3E RADIL TIPARP NDUFB9 TMEM190
TNFRSF10A GRHL1 AKAP1 PMFBP1 L3MBTL1 PPP1R15B E4F1 ZNF787 RELL2 PELP1 COX5B NEU2 DCAF1 TF MRPS18A KCNAB2 IFNB1 FBXO24 NR1H3 HRC GCHFR RHPN1 IGF2BP2-AS1 LRIF1 TRMT2A
MRM3 SRPK1 LINC00052 MAP3K19 PFDN6 PITX3 SRSF9 ZBTB7C ETV4 DDX51 GAL3ST2 CNOT6 UTF1 PPM1G CFD PROX1-AS1
